Organism: Homo sapiens
Source: Rat Genome Database disease ontology annotations
Evidence codes: IAGP association of genotype and phenotype; IDA direct assay; IEP expression pattern

Genes annotated directly (5):
- CCL26 (C-C motif chemokine ligand 26): severity, IEP PMID:25936567
- EPX (eosinophil peroxidase): treatment, IDA PMID:28751233
- IL17A (interleukin 17A): IEP PMID:34825300
- IL33R (interleukin 33 receptor): IAGP PMID:29153414
- TNF (tumor necrosis factor): IEP PMID:34825300

Disease: Eosinophilic Asthma
A severe type of asthma featuring elevated sputum and/or blood eosinophils.
Identifier: DOID:9000406
Synonyms: EA
Parent terms: is a asthma
